# copper chaperone activity

Organism: Rattus norvegicus
Source: Gene Ontology annotations
Aspect: molecular function
Evidence codes: IBA biological aspect of ancestor; IEA electronic annotation; ISO sequence orthology

Directly binding to and delivering copper ions to a target protein.

Genes annotated directly (3):
- Atox1 (antioxidant 1 copper chaperone): enables, IBA; IEA; ISO
- Cox17 (cytochrome c oxidase copper chaperone COX17): enables, IEA; ISO
- Sco2 (synthesis of cytochrome C oxidase 2): enables, IEA

Further genes annotated to more specific terms (3):
- Park7 (Parkinsonism associated deglycase)
- Atp7a (ATPase copper transporting alpha)
- Ccs (copper chaperone for superoxide dismutase)

Identifier: GO:0016531
Synonyms: copper carrier activity
Parent terms: is a metallochaperone activity
Child terms with annotated genes: superoxide dismutase copper chaperone activity (3)
